# GO0006323 dna packaging

Organism: Homo sapiens
Source: miEAA, miRWalk GO mature

microRNAs (15):
hsa-miR-296-3p hsa-miR-16-5p hsa-miR-625-5p hsa-miR-877-3p hsa-let-7b-5p hsa-miR-32-5p hsa-miR-21-5p hsa-miR-17-5p hsa-miR-185-5p hsa-miR-193b-3p hsa-miR-361-5p hsa-miR-186-5p hsa-miR-423-3p hsa-miR-103a-3p hsa-miR-425-5p
